# EMX1 (empty spiracles homeobox 1)

Organism: Homo sapiens
Source: ChEA3 tissue library, brain
Content: genes co-expressed with the factor in samples of this tissue

Co-expressed genes (300):
TBR1, FOXG1, MPPED1, LHX2, CKB, KCNH3, UNC5A, IGSF21, CDK5R1, CAMKV, NRGN, CHRM1, C1orf115, SLC17A7, KCNAB2, BCL11A, NGEF, TESPA1, CABP1, KCNJ4, SEPTIN5, CACNG3, JPH3, EXTL1, JPH4,
LRTM2, PDE2A, RAPGEFL1, EPHB6, KCNIP3, DDN, RUNDC3A, FBXL16, PRKAR1B, NEUROD6, PSD, SHISA7, ITPKA, FBXO41, DMTN, B3GAT1, ADGRB2, CAMKK1, MAP3K10, DGKZ, TSC22D1, HEY1, DIRAS1, NPTXR, PACSIN1,
FAM163B, PRKCG, NCDN, HAPLN4, SYNPO, FEZF2, LYZL6, SYT5, TMEM59L, CAMK2A, SIRPA, MAST3, CPNE5, SLC6A17, RAB3A, SNCB, RPH3A, FAIM2, SLC22A17, PNMA8B, SNPH, KCNS1, PCBP2P3, NEURL1, GNAO1,
TTC9B, BAIAP2L2, HPCA, OR51B3P, SNRPGP14, ICAM5, ELFN2, ADAP1, PHF24, LYNX1, PHYHIP, NRN1, SYN1, SULT4A1, ARHGEF4, CLIP3, SPRYD3, SCAMP5, YPEL3, CACNA1I, NFIA, NGB, IGSF8, PPP2R2C, ABHD8,
CAMK1D, PDZD4, STAC2, AGAP2, KCNJ9, STX1B, CNNM1, STX1A, KCNV1, GOLGA2P2Y, PRRT1, CACNB1, KNDC1, IQSEC1, RNF112, MAP2K6, KCNQ3, GOLGA7B, KIFC2, MGAT5B, KCNF1, RASD2, ASPNAT, DLG4, KIF5A,
CHN1, CDK5R2, SLC6A7, KCNIP2, DLGAP3, IGSF22, SYP, OLFM1, PNCK, SNX32, TMEM130, IQSEC2, TNK2, CRACDL, AIFM3, CA11, CAMK2G, SYT7, GPR12, HCN2, SCN1B, THY1, NYAP1, PIP5K1C, ADORA1,
CALM3, TOLLIP, SYNGR1, SH3GL2, GRIN1, CX3CL1, NRSN2, ZNF365, TPPP, SLC60A1, WBP2, CBX7, RP5-1187M17.10, BRSK1, CAMK2B, GIT1, YWHAH, ABR, EEF1A2, CEND1, SLC8A2, CCK, CPLX1, LGI3, MGLL,
PDE1A, ARHGDIG, THRA, C11orf87, TMEM151A, CYP46A1, PRKCZ, DMRTA2, VIPR1, FAM131A, STXBP1, DNM1, RAP1GAP, AC255361.1, NSMF, CPLX2, AGAP3, SVOP, CAMTA2, HECW1, CALY, PDXP, ANKRD34A, BCL11B, RASGRF1,
SLC30A3, GABBR1, NCS1, NFIB, LY6H, SYN2, PITPNM3, SLC16A8, FKBP8, TNFSF12, CNTNAP1, RGS7, ITPK1, IQSEC3, NAPA, AP3B2, ABTB1, MAPRE3, RTN3, PI4KA, CACNG8, NEUROG2, INSYN1, ATCAY, POT1,
DLGAP1, MAPK8IP2, GPR162, NFIX, ATP2B2, CBX6, CELF5, PAK6, PANX2, SHANK1, FBXO44, BRINP2, PIANP, BEGAIN, SCN2B, MEF2D, RBFOX1, TCF4, SNTA1, FXYD6, ENO2, MORC1, ATP6V1G2, CAMK2N1, RAB26,
TMEM151B, CRYM, APLP1, POU6F1, HDAC5, CORO2B, HR, C1orf216, LMTK3, ADAM11, ST6GALNAC6, VWA5B2, CDH22, TMEM179, NBL1, SFXN5, CLSTN1, NPTX1, RTN1, CA7, SLC6A1, RIMS3, FMNL1, ACO2, SLC25A23,
PAK1, BSN, SCG5, TUBA4A, ARHGEF25, GRK2, CEP170B, KIF3C, SLC12A5, PAK5, SEPTIN3, CYRIA, VAMP2, ZFPM2, PPFIA3, SNAP25, GNG7, ASPHD1, KLC2, PPP1R16B, NPM2, KCNC3, PTK2B, ZER1, SV2A
